Organism: Homo sapiens
Source: miEAA, miRTarBase mature

microRNAs (1):
hsa-miR-124-3p

microRNA set: FGFBP1
